'de novo' L-methionine biosynthetic process
Candidozyma auris, Gene Ontology annotations

The chemical reactions and pathways resulting in the formation of L-methionine, the L-enantiomer of (2S)-2-amino-4-(methylsulfanyl)butanoic acid, from simpler components such as L-aspartate or L-homoserine. This process occurs in plants, bacteria, archae and fungi.

Identifier: GO:0071266
Synonyms: 'de novo' L-methionine anabolism; 'de novo' L-methionine biosynthesis; 'de novo' L-methionine formation; 'de novo' L-methionine synthesis
Parent terms: is a L-methionine biosynthetic process
Aspect: biological process
Evidence codes: IEA electronic annotation

Genes annotated directly: acts upstream of or within, IEA (4):
B9J08_001645 B9J08_002708 CJI97_001665 MET6
